Set: ZR-75-30
Species: Homo sapiens
Database: Harmonizome dataset COSMIC Cell Line Gene Mutation Profiles
Set type: cell line
Association: gene-cell line associations by mutation of gene in cell line
Measurement: gene mutation by data aggregation

Genes (648):
CLEC1A, BLTP2, PPIE, MFSD1, ARMC5, MYCBP2, FCN2, MPDZ, NAALADL2, SH3KBP1, NHSL2, AHCTF1, PIDD1, FLG2, CLIP4, NEB, SIX2, TADA2A, EPHA5, SLC14A2, UNC45A, KDM7A, OR10J1, FCGR3A, NOD1,
ANKRD30B, HK1, TCN1, PBRM1, COL4A3, ZNF814, NR5A1, OFD1, PTPN11, EZH2, COL1A1, PNPLA3, ZSCAN5C, KIR3DL3, ARHGEF18, PYHIN1, SFRP2, GXYLT2, COL2A1, KRTAP5-4, DNAH17, STAT5B, RILPL1, LBH, SIRPA,
WNT6, PARP4, GCKR, LAMB3, PALLD, ROCK2, CSMD3, UBFD1, GEMIN5, KCNE4, IFT172, TBC1D9B, UVRAG, SOX9, STARD9, ULK4, SCN3A, MUCL3, ZNF605, MYO9A, SLC5A3, TNFRSF21, PITRM1, RASGEF1A, FGA,
DCHS1, CCDC18, MARCHF2, FOCAD, ARHGEF35, FBN1, MMP19, LGR4, UTP23, C4B, KCNS2, ZC3H12B, KIRREL2, CDC42BPA, GTPBP1, HHIPL2, THOC3, TF, FAM78B, CIMIP2B, CAPRIN1, PRSS35, MMP20, TCERG1L, EPB41L4A,
TIMM8A, PPP1R10, RAD51, SNX7, SPNS3, MUC12, NADK, CLRN1, AHNAK2, CAV3, NR2F2, ZNF257, DNAH5, TMEM198, OR2G6, ARL13B, TRIM51, QSOX1, SV2C, NMD3, NEDD9, MMAA, ZC3HAV1, FBXW5, EIF2AK4,
CSMD2, MYH15, MCM8, DUOX2, SLC13A3, ORAI1, ADH5, ASCC3, C4A, SLC41A1, FOXD4, AGRN, OR10R2, ZNF296, XYLB, ALMS1, ROS1, FAT4, NLRP1, CCDC148, KRTAP5-2, MBTPS2, CYB5R5, KIF21B, SPTAN1,
AKAP11, HARBI1, DENND2C, SLC35F4, AP2A2, SPTLC1, OTOF, CD300LB, PPIP5K1, HRNR, SLITRK2, CDH1, ENTREP1, OR5H2, ZFYVE26, OR5K4, FASTKD5, KANSL1, EVC2, PSG4, BAZ2A, NUMA1, TNC, PRRC2A, PCNT,
TDRD9, TENM2, ARHGAP27, FAM20C, TRIM5, IL17RC, ADGRE2, SCRT1, RIN2, EFCAB6, ATR, TRPC7, HLA-DQB1, CCZ1, GFPT2, MAPK15, HK3, GDF5, MRPS7, PKHD1, ZFYVE1, ENTPD8, WFIKKN2, CEP89, IFT80,
PPFIBP1, ANGEL1, PPAN, LCOR, SYNM, PANK2, ZNF117, ADGRE5, KCNQ5, SLC24A3, POM121L12, TOPBP1, SYN2, TRIM25, TTLL8, VIRMA, SLC12A5, CAMSAP1, APBA3, AFAP1, ACIN1, CAPN13, TTN, KHDRBS2, ALDH2,
N4BP2, ZIM2, NT5C, RNF31, JMJD7-PLA2G4B, SGK1, OR7D4, GLO1, FMO5, GPM6A, IRGC, UGT1A10, LILRB3, PROM2, JAML, NLRP2, CENPH, DPY19L2, MYO5B, PGBD4, EGFLAM, ACOT9, NOC4L, NAV1, SPTBN5,
PNMA5, ANKS1A, BPHL, ETFDH, LTBP2, MYH11, POLR1E, ZNF233, CLN3, ZNF714, TMPRSS3, WDR26, UMODL1, CNTNAP3B, OR5P3, ANKRD36C, C4BPA, PKN3, FLNB, ZNF200, NCOR2, GPRASP2, MFAP1, PCDHB11, CD59,
ABCC6, RSAD1, PCDHB4, NINL, KAT6B, HLA-DQA2, KANK1, FOXE1, MIB2, IFT122, USP41P, SPOPL, DICER1, PASD1, LCN8, GPAT2, TSLIG3A, CKMT1A, TNNI3K, BCR, CENPF, UBE2Q1, NKRF, PPIL6, TEX101,
FANCL, PROKR2, RPH3A, MEGF9, TMEM179B, EBF4, ZNF99, SNAPC4, MORC4, NLRP3, IKZF1, CPA6, GBA1LP, GPR135, OR13D1, LPIN3, PITX1, SERTAD4, OR1C1, ORMDL3, SLC22A15, USP14, KRTAP5-1, HYDIN, PLEKHH2,
MAGEC1, RPS6KC1, SCPEP1, EP300, SYNGAP1, CEP295, NEXN, DEF8, CFAP46, RAB11FIP2, LYST, SPEG, TSC2, CYP4F2, TOMM40, PRB3, PCDHGA1, H1-2, D2HGDH, TLR3, MTG1, CUL7, ITGA5, MC2R, PTCHD4,
COX6A1P2, TKFC, WDFY3, MAGEA8, ATRX, SHROOM2, TFE3, GPR108, PRKCH, OR5M3, GPATCH4, FLNA, ABCA9, ZNF891, KIF9, NENF, PRDM9, HCRTR2, ELP1, PIGU, ECH1, ANKRD10, SPATA31D1, KIF26B, GPR18,
PNLIPRP3, NOTCH2, FOXD4L5, RGS14, HAGHL, NAMPTP1, TTC24, FAM47A, COL4A6, SULF2, GSTK1, N4BP3, DPP8, BCAP29, TACR1, CTU2, NOC2L, SLC15A2, INO80, CPNE3, SSX3, CEMP1, DENND4B, USH2A, BEST1,
HNF4G, JAKMIP2, CLASRP, COPZ2, CCDC138, F5, INTS10, GRM1, UPK3BL1, IGSF3, NOL4, TRNAU1AP, ZNF860, IQCJ-SCHIP1, ARHGAP4, LAMB1, OXER1, SMCR8, PDZRN3, PIP4K2B, PGBD5, KRT5, PPIP5K2, ANOS1, SULT2B1,
GGT1, NUP214, LTA4H, GABPB2, GAGE1, TET3, SERTAD2, SNRNP70, MTO1, ZNF207, RANBP2, ZNF618, NOS1AP, PTGR2, MYO7B, ADAMTSL2, PPP1R15A, SIPA1L3, GNRHR2, LRRCC1, LRRFIP1, GXYLT1, MGA, CHD3, TRAPPC2L,
VSIG10, LRP1, ASPG, TSPAN32, PIK3CG, GOLGA6L2, MAN2A1, MUC4, SPZ1, NBEAL1, CXCL9, PPIL4, NPR2, PSORS1C1, EHD3, ADGRE1, TCEAL5, TP53I13, MYO18B, GARIN5A, PPAN-P2RY11, S100A5, ABCC5, IFNA6, SCN8A,
MUC2, RBKS, MAGEC3, TUB, INPP4A, DOK1, MINPP1, PCLO, SNX9, DIS3L, LEF1, CYP17A1, FGFBP2, ABCC8, TTC21B, MCM9, FER1L5, SIRT7, PPP4R1L, CNTRL, CAND2, SLC11A1, BRCA2, LILRA1, DCTN1,
ZNF473, CHAF1A, POM121, ABCG2, BRD1, RSL24D1, POTED, ACACB, MMAB, DRC1, SCN1A, PTK2, PTK7, COL6A6, MORC1, RFC5, FANCG, NDUFV3, RYR3, SIX5, TONSL, CHMP4A, PCDHGA12, RMND5B, CHD7,
HDAC6, PRKD3, ORC3, FXYD3, UBR1, PRPF40B, FRAS1, FRMPD4, SUPT6H, SCIN, CORIN, LRRC43, CUBN, MAP1A, PDLIM5, FMN2, ARHGEF26, IQCJ, MBNL3, TNRC6C, PEG3, MKKS, NOX1, JAKMIP3, RUFY1,
MUC6, LTF, ZNF446, NHSL1, GSDME, DOCK4, L1CAM, ZNF569, OR51F2, DISC1, CORO2A, TTC31, SSTR1, FNBP1, BRAF, PCDHB6, ZFP69, RHPN2, GARIN1A, MYCN, TRERF1, ZNF470, TESK1, CARD6, SIRT1,
LETM1, GASK1B, KIAA1671, ESYT1, RALGAPA1, CCDC34, KRTAP10-6, ASAP1, PCDH12, PLEKHS1, CCDC158, SLC4A8, CHKA, IMPG2, CR2, NAGPA, DENND1C, DCHS2, NUTM2D, RIPPLY3, FLG, APLF, SLC7A10, CDCP1, SPATA31D4,
ELF1, DDX12P, TTLL6, RGPD8, CIMAP1A, ESPL1, TRIM58, CCDC80, HESX1, AIRE, CFAP65, MIEF1, TTLL2, GPRIN1, RMDN2, MAP1B, XPO5, LGI4, PYCR1, TRIM37, CACNA1E, DGAT1, TNXB, TEX14, NRBF2,
SCFD1, RBP3, SOWAHC, SYT16, DNAH14, ANKRD13B, KRTAP9-9, KIR2DL4, AGPAT2, PCDHGB6, SAGE1, DMBT1, BPTF, TOB1, LRRC8A, PLA2G4A, OR8H3, STAB2, MYO18A, MACF1, PSG9, KRI1, MUC16
